Organism: Homo sapiens
Source: Harmonizome dataset GAD Gene-Disease Associations
Set type: disease
Association: gene-disease associations curated from genetic association studies
Measurement: genetic association by data aggregation from genome-wide association and other genetic association studies

Genes (14):
- TRAF1 (TNF receptor associated factor 1)
- PRRC2A (proline rich coiled-coil 2A)
- FGG (fibrinogen gamma chain)
- SUN2 (Sad1 and UNC84 domain containing 2)
- ITGB3 (integrin subunit beta 3)
- MAP3K5 (mitogen-activated protein kinase kinase kinase 5)
- TLR6 (toll like receptor 6)
- B3GNT3 (UDP-GlcNAc:betaGal beta-1,3-N-acetylglucosaminyltransferase 3)
- CREB1 (cAMP responsive element binding protein 1)
- RIPK3 (receptor interacting serine/threonine kinase 3)
- LSP1 (lymphocyte specific protein 1)
- REL (REL proto-oncogene, NF-kB subunit)
- DUSP2 (dual specificity phosphatase 2)
- SELPLG (selectin P ligand)

Gene list: inflammation; lymphoma, non-hodgkin; lymphoma, non-hodgkin's
disease cluster belonging to disease group unknown (Genetic Association Database)
